FOXN2 (forkhead box N2)
Homo sapiens, DoRothEA, low-confidence levels D and E

Confidence scale: A (highest, curated) to E (lowest, predicted from motifs or co-expression)

Confidence E, positive mode of regulation (391):
AASDHPPT, ABCB10, ABI1, ACAP2, ACER3, ACSL4, ADAM10, ADAP2, ADGRF5, AFF1, AGPAT5, AGPS, AGTPBP1, AHCTF1, AHR, AKAP11, ANGEL2, ANGPT1, ANKIB1, ANKRD46, ANO6, APAF1, APPBP2, ARFIP1, ARHGAP12,
ARHGAP18, ARHGAP25, ARHGAP42, ARHGDIB, ARID4A, ASB7, ATF2, ATF7IP, ATG4C, ATP2C1, BAG4, BBS10, BIRC2, BTNL9, C18orf54, C1D, C4orf46, C5orf15, C6orf62, CABP1, CALCOCO2, CARD8, CASD1, CASP8AP2, CBFB,
CBL, CCDC82, CCDC88A, CD164, CD302, CD58, CDC14A, CDC27, CEP120, CEP135, CEP170, CEP57L1, CEPT1, CERKL, CERT1, CGAS, CILK1, CLTB, CNOT4, CNOT6, CNTRL, CPEB2, CPNE8, CPOX, CREB1,
CRLF3, CSNK1G3, CTDSPL2, CTTNBP2NL, CYB5R4, CYP20A1, CYP7B1, CYRIB, DCAF17, DCK, DCP2, DCPH1, DCUN1D1, DDX60, DENND10, DENND6A, DERL1, DIPK2A, DNAJB14, DOCK10, DOCK11, DPY19L4, DSE, DUSP11, EBF1,
EBF3, EEIG2, EFCAB14, ELK4, EPB41L2, EPS8, ERAP1, ERI1, ETS1, EVI2A, EXOC5, EXOC6, FAM241A, FAR1, FAR2, FBXL3, FBXO30, FCHO2, FCHSD2, FEZ2, FGD4, FHIP2A, FILIP1, FLI1, FMNL2,
FMR1, FNDC3A, FNIP2, FPGT, FRMD3, FRS2, GAB3, GABPA, GALNT7, GIMAP2, GIMAP8, GLS, GMFB, GNAQ, GNB4, GNPTAB, GOLM2, GOPC, GPATCH11, GPR180, GPRIN3, GTF2A1, GXYLT1, HAUS3, HEATR5A,
HERPUD2, HIP1, HIPK3, HMGB1, HPS3, HYCC1, ICE2, IFIT5, ING3, ITGA4, ITPRID2, JAK1, JKAMP, KATNAL1, KBTBD2, KCTD12, KCTD3, KIF5B, KLF8, KLHL28, KLHL9, L3MBTL3, LATS1, LBR, LCORL,
LIMA1, LIN54, LIPA, LMBRD1, LMBRD2, LNPEP, LNPK, LPCAT2, LPGAT1, LRIF1, LRRC40, LRRC8C, LYSMD3, LYST, MAN1A1, MANEA, MAP3K1, MAP3K2, MAT2B, MBLAC2, MBNL1, MCTP1, ME2, MFAP3, MIER1,
MILR1, MINDY2, MINDY3, MIS18BP1, MOB1A, MRTFB, MTMR10, MTMR2, MTMR6, MYO1B, NAA16, NCOA2, NCOA3, NEDD1, NPL, NR3C1, NTN4, NUDCD1, NUDT5, NUP50, NXT2, ODF2L, OGFRL1, PAFAH1B2, PAG1,
PANK3, PCGF5, PCNX4, PCSK5, PDE4DIP, PDK4, PDS5A, PGGT1B, PHACTR2, PHF6, PIK3C2A, PIK3CA, PIK3CB, PIKFYVE, PKN2, PNRC2, POLI, PPP1R21, PPP2R5A, PPP3R1, PRKD3, PRRG1, PTAR1, PTEN, PTPRB,
QKI, QTMAN, RAB11FIP2, RAB14, RAB3GAP2, RAB8B, RABL3, RAD18, RALA, RAP2A, RASA1, RASA2, RASAL2, RB1, RCSD1, REEP3, RESF1, RHOT1, RIF1, RIMOC1, RMND5A, RNF125, RNF13, RNF2, RNFT1,
ROCK1, ROCK2, RP2, RPS6KA3, RUFY2, RWDD4, SAMD9, SAMHD1, SANBR, SDCCAG8, SENP7, SEPTIN7, SFT2D1, SGCB, SGPP1, SGTB, SIKE1, SKAP2, SLC10A7, SLC25A24, SLC25A30, SLC25A40, SLC25A43, SLC30A1, SLC30A4,
SLC35A5, SLC38A2, SLC39A10, SLK, SMAD2, SMARCAD1, SMC6, SNAP23, SNX10, SNX13, SNX5, SNX6, SOS1, SOS2, SP1, SP3, SP4, SPAST, SPOPL, SPRED1, ST8SIA4, STAM2, STK17B, STK4, STRN,
STT3B, STX7, STXBP3, STYX, SUPT20H, SWAP70, SYNJ1, TANK, TASOR, TBC1D12, TBC1D5, TBC1D9, TEK, TFEC, TGFBR2, TM6SF1, TMC7, TMEM106B, TMEM131, TMEM135, TMEM167A, TMEM181, TMEM267, TMEM273, TMEM39A,
TMEM65, TMEM68, TMOD3, TMTC1, TMX3, TNFAIP8, TNPO1, TPP2, TRABD2A, TRAK2, TRAM1, TRAPPC8, TTLL7, TUT7, UBE2D1, UEVLD, UFM1, UHMK1, USP33, USP6NL, UVRAG, VCPIP1, VPS13C, WASHC4, WIPF1,
XIAP, ZBTB41, ZC2HC1A, ZDHHC17, ZDHHC20, ZDHHC21, ZEB2, ZFR, ZHX1, ZNF148, ZNF280D, ZNF430, ZNF486, ZNF644, ZNF92, ZNHIT6
